increased level of transmembrane transport gene mRNA during vegetative growth
Schizosaccharomyces pombe, PomBase single-locus phenotype annotations

A cell phenotype observed in the vegetative growth phase of the life cycle in which the amount of one or more transmembrane transport messenger RNAs measured in a cell is higher than normal (i.e. higher than observed in wild-type cells).

Identifier: FYPO:0002989
Synonyms: increased level of transmembrane transport gene RNA during vegetative growth; increased level of transmembrane transport gene transcripts during vegetative growth; increased mRNA level of genes involved in transmembrane transport during vegetative growth; increased mRNA level of transmembrane transport genes during vegetative growth
Parent terms: is a increased level of transport gene mRNA during vegetative growth

Genes whose perturbation gives this phenotype (5):
- mga2 (IPT/TIG ankyrin repeat-containing transcription regulator): mga2delta (deletion, transcript expression level) PMID:38780300
- cbf11 (DNA-binding transcription factor, CBF1/Su(H)/LAG-1 family Cbf11): cbf11(DBM) (amino_acid_mutation, Not assayed or wild type, transcript expression level) PMID:38780300; cbf11delta (deletion, transcript expression level) PMID:38780300
- eca39 (branched chain amino acid aminotransferase Eca39): eca39delta (deletion, transcript expression level) PMID:22992726
- ecl1 (extender of chronological lifespan protein Ecl1): ecl1+ (wild_type, Overexpression, transcript expression level) PMID:22212525
- cwf14 (regulator Swf14): cwf14-1 (disruption, Not assayed or wild type, cell growth assay) PMID:41227381
